# antimicrobial humoral immune response mediated by antimicrobial peptide

Organism: Sus scrofa
Source: Gene Ontology annotations
Aspect: biological process
Evidence codes: IBA biological aspect of ancestor; IEA electronic annotation

An immune response against microbes mediated by anti-microbial peptides in body fluid.

Genes annotated directly: involved in, IEA (6):
DEFB127, F2, FAM3A, GAPDH, PGLYRP1, PLA2G1B

Genes annotated directly: involved in, IBA (49):
- LOC100624628 (lithostathine-like)
- LOC100520832 (lithostathine-like)
- LOC102159373 (protegrin-1)
- H2BC5 (H2B clustered histone 5)
- CCL27 (C-C motif chemokine ligand 27)
- PPBP (pro-platelet basic protein)
- NPG4 (protegrin 4)
- CCL16 (C-C motif chemokine ligand 16)
- GNLY (granulysin)
- PMAP-36 (antibacterial peptide)
- LOC110258651
- CXCL14 (C-X-C motif chemokine ligand 14)
- S100A9 (S100 calcium binding protein A9)
- H2BC26 (H2B clustered histone 26)
- PMAP37 (antibacterial peptide PMAP-37)
- LOC100155267 (histone H2B type 2-F-like)
- NPG3
- H2BC18 (H2B clustered histone 18)
- CCL5 (C-C motif chemokine ligand 5)
- A0A5G2R2P2
- CCL19 (C-C motif chemokine ligand 19)
- CXCL8 (C-X-C motif chemokine ligand 8)
- NPG5
- NPG1 (protegrin 1)
- NPG2
- CCL14 (C-C motif chemokine ligand 14)
- CCL2 (chemokine (C-C motif) ligand 2)
- CCL3L1 (chemokine (C-C motif) ligand 3-like 1)
- CCL4 (C-C motif chemokine ligand 4)
- A0A8W4FA99
- PMAP-23 (antibacterial protein)
- LOC100520680 (platelet factor 4)
- P51524
- A0A287AWM1
- CCL22 (C-C motif chemokine ligand 22)
- PR39 (peptide antibiotic PR39)
- A0A5G2RG11
- H1-3 (H1.3 linker histone, cluster member)
- CCL26 (C-C motif chemokine ligand 26)
- H2BC21 (H2B clustered histone 21)
- XCL1 (chemokine (C motif) ligand 1)
- CXCL13 (C-X-C motif chemokine ligand 13)
- LOC110255221
- A0A287B046
- CCL25 (C-C motif chemokine ligand 25)
- H2BC8 (H2B clustered histone 8)
- ANG (angiogenin)
- CCL8 (chemokine (C-C motif) ligand 8)
- P15175

Genes annotated directly: involved in, IBA; IEA (6):
- H2BC11 (H2B clustered histone 11)
- S100A12 (S100 calcium binding protein A12)
- HRG (histidine rich glycoprotein)
- RNASE6 (ribonuclease A family member 6)
- BPIFA1 (BPI fold containing family A member 1)
- AMCF-II (alveolar macrophage-derived chemotactic factor-II)

Further genes annotated to more specific terms (3):
ELANE, KLK5, KLK7

Identifier: GO:0061844
Synonyms: antimicrobial peptide-mediated antimicrobial humoral response
Parent terms: is a antimicrobial humoral response
Child terms with annotated genes: antimicrobial peptide production (3)
